Set: Positive Regulation of Cell Junction Assembly (GO:1901890)
Species: Homo sapiens
Database: Enrichr library GO Biological Process 2026
Set type: genes annotated to a Gene Ontology biological process
Resource: http://www.geneontology.org/

Genes (73):
- S100A10 (S100 calcium binding protein A10)
- TSC1 (TSC complex subunit 1)
- VEGFA (vascular endothelial growth factor A)
- LRRC24 (leucine rich repeat containing 24)
- GRID2 (glutamate ionotropic receptor delta type subunit 2)
- SLITRK2 (SLIT and NTRK like family member 2)
- EPHB2 (EPH receptor B2)
- SFRP1 (secreted frizzled related protein 1)
- SYNDIG1 (synapse differentiation inducing 1)
- EPHA2 (EPH receptor A2)
- AGT (angiotensinogen)
- LRRTM3 (leucine rich repeat transmembrane neuronal 3)
- AMIGO3 (adhesion molecule with Ig like domain 3)
- CLSTN2 (calsyntenin 2)
- AMIGO1 (adhesion molecule with Ig like domain 1)
- HRG (histidine rich glycoprotein)
- COL16A1 (collagen type XVI alpha 1 chain)
- RTN4RL1 (reticulon 4 receptor like 1)
- RAC1 (Rac family small GTPase 1)
- SLITRK4 (SLIT and NTRK like family member 4)
- THY1 (Thy-1 cell surface antigen)
- GHRL (ghrelin and obestatin prepropeptide)
- PTK2 (protein tyrosine kinase 2)
- LRRTM4 (leucine rich repeat transmembrane neuronal 4)
- SRPX2 (sushi repeat containing protein X-linked 2)
- CUX2 (cut like homeobox 2)
- KDR (kinase insert domain receptor)
- MAP4K4 (mitogen-activated protein kinase kinase kinase kinase 4)
- NRP1 (neuropilin 1)
- BDNF (brain derived neurotrophic factor)
- AMIGO2 (adhesion molecule with Ig like domain 2)
- ACVRL1 (activin A receptor like type 1)
- TBX5 (T-box transcription factor 5)
- CAV1 (caveolin 1)
- PTPRD (protein tyrosine phosphatase receptor type D)
- NPHP1 (nephrocystin 1)
- GDF2 (growth differentiation factor 2)
- NLGN1 (neuroligin 1)
- NLGN3 (neuroligin 3)
- SLITRK3 (SLIT and NTRK like family member 3)
- EPHB1 (EPH receptor B1)
- LRRTM1 (leucine rich repeat transmembrane neuronal 1)
- ABL1 (ABL proto-oncogene 1, non-receptor tyrosine kinase)
- MYOC (myocilin)
- CRB3 (crumbs cell polarity complex component 3)
- SLITRK5 (SLIT and NTRK like family member 5)
- SLITRK6 (SLIT and NTRK like family member 6)
- TEK (TEK receptor tyrosine kinase)
- RTN4RL2 (reticulon 4 receptor like 2)
- LRRC15 (leucine rich repeat containing 15)
- CLSTN1 (calsyntenin 1)
- PPM1F (protein phosphatase, Mg2+/Mn2+ dependent 1F)
- DLG5 (discs large MAGUK scaffold protein 5)
- GPRASP3 (G protein-coupled receptor associated sorting protein family member 3)
- ANKRD28 (ankyrin repeat domain 28)
- FERMT2 (FERM domain containing kindlin 2)
- CLSTN3 (calsyntenin 3)
- EPHB3 (EPH receptor B3)
- WNT7A (Wnt family member 7A)
- NLGN2 (neuroligin 2)
- IL1RAPL1 (interleukin 1 receptor accessory protein like 1)
- SLITRK1 (SLIT and NTRK like family member 1)
- NRXN1 (neurexin 1)
- DSG3 (desmoglein 3)
- PTPRJ (protein tyrosine phosphatase receptor type J)
- IRX3 (iroquois homeobox 3)
- NPHP4 (nephrocystin 4)
- LRRC4B (leucine rich repeat containing 4B)
- CLDN5 (claudin 5)
- ROCK1 (Rho associated coiled-coil containing protein kinase 1)
- ACE2 (angiotensin converting enzyme 2)
- CNTNAP2 (contactin associated protein 2)
- IL1RAP (interleukin 1 receptor accessory protein)
